Organism: Homo sapiens
Source: Enrichr library COMPARTMENTS Curated 2025
Set type: proteins located in a subcellular compartment
Resource: https://compartments.jensenlab.org/Search

Genes (68):
- AURKAIP1 (aurora kinase A interacting protein 1)
- CHCHD1 (coiled-coil-helix-coiled-coil-helix domain containing 1)
- DHX29 (DExH-box helicase 29)
- DLGAP3 (DLG associated protein 3)
- EIF2A (eukaryotic translation initiation factor 2A)
- FAU (FAU ubiquitin like and ribosomal protein S30 fusion)
- MRPL42 (mitochondrial ribosomal protein L42)
- MRPS10 (mitochondrial ribosomal protein S10)
- MRPS11 (mitochondrial ribosomal protein S11)
- MRPS14 (mitochondrial ribosomal protein S14)
- MRPS15 (mitochondrial ribosomal protein S15)
- MRPS16 (mitochondrial ribosomal protein S16)
- MRPS17 (mitochondrial ribosomal protein S17)
- MRPS18A (mitochondrial ribosomal protein S18A)
- MRPS18B (mitochondrial ribosomal protein S18B)
- MRPS18C (mitochondrial ribosomal protein S18C)
- MRPS2 (mitochondrial ribosomal protein S2)
- MRPS21 (mitochondrial ribosomal protein S21)
- MRPS22 (mitochondrial ribosomal protein S22)
- MRPS23 (mitochondrial ribosomal protein S23)
- MRPS24 (mitochondrial ribosomal protein S24)
- MRPS25 (mitochondrial ribosomal protein S25)
- MRPS26 (mitochondrial ribosomal protein S26)
- MRPS27 (mitochondrial ribosomal protein S27)
- MRPS31 (mitochondrial ribosomal protein S31)
- MRPS33 (mitochondrial ribosomal protein S33)
- MRPS34 (mitochondrial ribosomal protein S34)
- MRPS35 (mitochondrial ribosomal protein S35)
- MRPS5 (mitochondrial ribosomal protein S5)
- MRPS6 (mitochondrial ribosomal protein S6)
- MRPS7 (mitochondrial ribosomal protein S7)
- MRPS9 (mitochondrial ribosomal protein S9)
- PTCD3 (pentatricopeptide repeat domain 3)
- RACK1 (receptor for activated C kinase 1)
- RPS10 (ribosomal protein S10)
- RPS11 (ribosomal protein S11)
- RPS12 (ribosomal protein S12)
- RPS13 (ribosomal protein S13)
- RPS14 (ribosomal protein S14)
- RPS15 (ribosomal protein S15)
- RPS15A (ribosomal protein S15a)
- RPS16 (ribosomal protein S16)
- RPS17 (ribosomal protein S17)
- RPS18 (ribosomal protein S18)
- RPS19 (ribosomal protein S19)
- RPS2 (ribosomal protein S2)
- RPS20 (ribosomal protein S20)
- RPS21 (ribosomal protein S21)
- RPS23 (ribosomal protein S23)
- RPS24 (ribosomal protein S24)
- RPS25 (ribosomal protein S25)
- RPS26 (ribosomal protein S26)
- RPS27 (ribosomal protein S27)
- RPS27A (ribosomal protein S27a)
- RPS27L (ribosomal protein S27 like)
- RPS28 (ribosomal protein S28)
- RPS29 (ribosomal protein S29)
- RPS3 (ribosomal protein S3)
- RPS3A (ribosomal protein S3A)
- RPS4X (ribosomal protein S4 X-linked)
- RPS4Y1 (ribosomal protein S4 Y-linked 1)
- RPS4Y2 (ribosomal protein S4 Y-linked 2)
- RPS5 (ribosomal protein S5)
- RPS6 (ribosomal protein S6)
- RPS7 (ribosomal protein S7)
- RPS8 (ribosomal protein S8)
- RPS9 (ribosomal protein S9)
- RPSA (ribosomal protein SA)

Gene list: SMALL RIBOSOMAL SUBUNIT
